Organism: Homo sapiens
Source: miEAA, GO Annotations indirect mature

microRNAs (148):
- hsa-let-7a-5p
- hsa-let-7b-5p
- hsa-let-7c-5p
- hsa-let-7d-5p
- hsa-let-7e-5p
- hsa-let-7f-5p
- hsa-let-7g-5p
- hsa-let-7i-5p
- hsa-miR-1-3p
- hsa-miR-106a-5p
- hsa-miR-106b-5p
- hsa-miR-122b-3p
- hsa-miR-1234-3p
- hsa-miR-125a-3p
- hsa-miR-1273h-5p
- hsa-miR-130b-5p
- hsa-miR-149-3p
- hsa-miR-150-5p
- hsa-miR-15a-5p
- hsa-miR-16-5p
- hsa-miR-17-5p
- hsa-miR-1827
- hsa-miR-186-3p
- hsa-miR-192-5p
- hsa-miR-193b-3p
- hsa-miR-197-3p
- hsa-miR-202-3p
- hsa-miR-20a-5p
- hsa-miR-20b-5p
- hsa-miR-21-3p
- hsa-miR-2114-3p
- hsa-miR-215-5p
- hsa-miR-221-5p
- hsa-miR-24-3p
- hsa-miR-302a-3p
- hsa-miR-302b-3p
- hsa-miR-302c-3p
- hsa-miR-302d-3p
- hsa-miR-302e
- hsa-miR-30a-5p
- hsa-miR-30b-3p
- hsa-miR-30b-5p
- hsa-miR-30c-1-3p
- hsa-miR-30c-2-3p
- hsa-miR-30e-5p
- hsa-miR-3130-5p
- hsa-miR-3157-5p
- hsa-miR-3160-3p
- hsa-miR-3165
- hsa-miR-3184-3p
- hsa-miR-34a-5p
- hsa-miR-3614-5p
- hsa-miR-3622b-5p
- hsa-miR-363-5p
- hsa-miR-3689a-3p
- hsa-miR-3689b-3p
- hsa-miR-3689c
- hsa-miR-372-3p
- hsa-miR-373-3p
- hsa-miR-3929
- hsa-miR-3934-5p
- hsa-miR-4252
- hsa-miR-4266
- hsa-miR-4269
- hsa-miR-4325
- hsa-miR-4422
- hsa-miR-4433a-3p
- hsa-miR-4438
- hsa-miR-4455
- hsa-miR-4458
- hsa-miR-4474-5p
- hsa-miR-4478
- hsa-miR-4482-5p
- hsa-miR-4487
- hsa-miR-4500
- hsa-miR-4649-3p
- hsa-miR-4668-5p
- hsa-miR-4683
- hsa-miR-4695-5p
- hsa-miR-4722-5p
- hsa-miR-4728-5p
- hsa-miR-4731-5p
- hsa-miR-4753-3p
- hsa-miR-4755-3p
- hsa-miR-4768-3p
- hsa-miR-4779
- hsa-miR-4786-5p
- hsa-miR-4793-3p
- hsa-miR-4793-5p
- hsa-miR-485-5p
- hsa-miR-5003-5p
- hsa-miR-500b-3p
- hsa-miR-5089-5p
- hsa-miR-512-3p
- hsa-miR-5197-5p
- hsa-miR-519d-3p
- hsa-miR-520a-3p
- hsa-miR-520b-3p
- hsa-miR-520c-3p
- hsa-miR-520d-3p
- hsa-miR-520e-3p
- hsa-miR-520g-3p
- hsa-miR-520h
- hsa-miR-526b-3p
- hsa-miR-548e-5p
- hsa-miR-558
- hsa-miR-5582-5p
- hsa-miR-5589-5p
- hsa-miR-606
- hsa-miR-619-5p
- hsa-miR-6500-3p
- hsa-miR-6502-3p
- hsa-miR-6506-5p
- hsa-miR-665
- hsa-miR-6715b-5p
- hsa-miR-6745
- hsa-miR-6747-3p
- hsa-miR-6778-3p
- hsa-miR-6779-5p
- hsa-miR-6780a-5p
- hsa-miR-6785-5p
- hsa-miR-6788-5p
- hsa-miR-6790-3p
- hsa-miR-6799-5p
- hsa-miR-6807-5p
- hsa-miR-6808-5p
- hsa-miR-6821-3p
- hsa-miR-6823-3p
- hsa-miR-6883-5p
- hsa-miR-6884-5p
- hsa-miR-6888-5p
- hsa-miR-6893-5p
- hsa-miR-6894-5p
- hsa-miR-7106-5p
- hsa-miR-7107-5p
- hsa-miR-7151-3p
- hsa-miR-7160-5p
- hsa-miR-7162-3p
- hsa-miR-764
- hsa-miR-8073
- hsa-miR-8086
- hsa-miR-887-5p
- hsa-miR-888-3p
- hsa-miR-890
- hsa-miR-92a-3p
- hsa-miR-93-5p
- hsa-miR-940
- hsa-miR-98-5p

microRNA set: DNA primase activity (GO:0003896)
